Cercopithecine betaherpesvirus 5 capsid maturation protease (gene: UL80)
Homo sapiens, Enrichr library Virus-Host PPI P-HIPSTer 2020

Set type: human proteins that interact, or are predicted to interact, with a virus or viral protein
Resource: http://phipster.org/

Genes (31):
- AP2A1 (adaptor related protein complex 2 subunit alpha 1)
- APP (amyloid beta precursor protein)
- ARHGEF4 (Rho guanine nucleotide exchange factor 4)
- ATM (ATM serine/threonine kinase)
- BAG3 (BAG cochaperone 3)
- BRCA1 (BRCA1 DNA repair associated)
- CD8A (CD8 subunit alpha)
- CDK2 (cyclin dependent kinase 2)
- CSNK2A1 (casein kinase 2 alpha 1)
- CTNNB1 (catenin beta 1)
- ELAVL1 (ELAV like RNA binding protein 1)
- FN1 (fibronectin 1)
- GRB2 (growth factor receptor bound protein 2)
- GSK3B (glycogen synthase kinase 3 beta)
- PFAS (phosphoribosylformylglycinamidine synthase)
- RAD23B (RAD23 nucleotide excision repair protein B)
- SFN (stratifin)
- SIRT1 (sirtuin 1)
- SQSTM1 (sequestosome 1)
- SRC (SRC proto-oncogene, non-receptor tyrosine kinase)
- STAT1 (signal transducer and activator of transcription 1)
- STAT3 (signal transducer and activator of transcription 3)
- TRIM28 (tripartite motif containing 28)
- UBC (ubiquitin C)
- VCP (valosin containing protein)
- YWHAB (tyrosine 3-monooxygenase/tryptophan 5-monooxygenase activation protein beta)
- YWHAE (tyrosine 3-monooxygenase/tryptophan 5-monooxygenase activation protein epsilon)
- YWHAG (tyrosine 3-monooxygenase/tryptophan 5-monooxygenase activation protein gamma)
- YWHAH (tyrosine 3-monooxygenase/tryptophan 5-monooxygenase activation protein eta)
- YWHAQ (tyrosine 3-monooxygenase/tryptophan 5-monooxygenase activation protein theta)
- YWHAZ (tyrosine 3-monooxygenase/tryptophan 5-monooxygenase activation protein zeta)
